# TG(15:0/20:3(5Z,8Z,11Z)/20:2n6)

Organism: Homo sapiens
Source: Harmonizome dataset HMDB Metabolites of Enzymes
Set type: metabolite
Association: protein-metabolite associations by manual literature curation
Measurement: association by literature curation

Genes (34):
- APOA4 (apolipoprotein A4)
- CPT1B (carnitine palmitoyltransferase 1B)
- LIPC (lipase C, hepatic type)
- APOE (apolipoprotein E)
- DGAT1 (diacylglycerol O-acyltransferase 1)
- LPL (lipoprotein lipase)
- CES1 (carboxylesterase 1)
- LIPE (lipase E, hormone sensitive type)
- SLC27A1 (solute carrier family 27 member 1)
- CPT1A (carnitine palmitoyltransferase 1A)
- PLB1 (phospholipase B1)
- PNLIP (pancreatic lipase)
- APOA1 (apolipoprotein A1)
- CEL (carboxyl ester lipase)
- LIPG (lipase G, endothelial type)
- CETP (cholesteryl ester transfer protein)
- APOC3 (apolipoprotein C3)
- APOA5 (apolipoprotein A5)
- APOB (apolipoprotein B)
- LIPA (lipase A, lysosomal acid type)
- MTTP (microsomal triglyceride transfer protein)
- PNLIPRP1 (pancreatic lipase related protein 1)
- CD36 (CD36 molecule (CD36 blood group))
- DGAT2 (diacylglycerol O-acyltransferase 2)
- PNPLA3 (patatin like domain 3, 1-acylglycerol-3-phosphate O-acyltransferase)
- MOGAT3 (monoacylglycerol O-acyltransferase 3)
- P4HB (prolyl 4-hydroxylase subunit beta)
- MOGAT1 (monoacylglycerol O-acyltransferase 1)
- PNPLA4 (patatin like domain 4, phospholipase and triacylglycerol lipase)
- MOGAT2 (monoacylglycerol O-acyltransferase 2)
- MGLL (monoglyceride lipase)
- PNLIPRP2 (pancreatic lipase related protein 2 (gene/pseudogene))
- CPT2 (carnitine palmitoyltransferase 2)
- LIPF (lipase F, gastric type)

Link: http://www.hmdb.ca/metabolites/HMDB43324
